# Acetyl-carnitine deficiency

Organism: Homo sapiens
Source: Enrichr library Rare Diseases GeneRIF ARCHS4 Predictions
Set type: genes associated with a disease
Resource: https://www.ncbi.nlm.nih.gov/gene/about-generif

Genes (200):
KCNJ12, LMOD2, ACSM5, F7, RP11-451G4.2, TACC2, RP11-766F14.2, ENO3, STBD1, GPT, FHL1, CMYA5, ABRA, AGL, MYH1, CAND2, MYF6, MYOZ1, MYBPC2, MYH2, SYNM, HPR, DYRK1B, F2, HHATL,
ALPK3, APOC1, SLN, SYNPO, PTP4A3, CACNA1S, TNNI1, CSRP3, ALDH4A1, BIN1, OBSCN, ACTA1, CAVIN4, MSS51, ALDH2, SYNPO2L, PAH, ACTN2, PDE4DIP, TNNI2, CLIC5, LRRC14B, TNNT1, PHKG1, SHISA4,
PHYH, ASB10, NEB, DES, ACTN3, GHR, UCP3, PPP1R1A, ANKRD2, VGLL2, VTN, XIRP2, TMEM38A, ATP2A1, SH3BGR, MYOM1, SRL, TMOD4, MYH7B, SEC16B, FXYD1, STYXL2, AMPD1, HSPB6, SRPK3,
COQ8A, CASQ1, KLHL41, PPP1R3C, ACACB, MAT1A, FBXO40, TNNC2, TCAP, TMT1A, PGM1, ACSL1, RP5-966M1.6, MYADML2, DUSP13B, PPP1R3A, SLC38A3, SLC25A4, SGCA, GPD1, DHRS7C, MLXIPL, ECHDC2, LRRC39, DUSP29,
CORO6, HRC, NT5C1A, ASB15, PLPP7, APOC4-APOC2, ADI1, PGAM2, JPH2, MYO18A, SMTNL1, PFKFB1, WI2-1896O14.1, CKM, OPTN, MYOZ3, RPL3L, DCAF6, ART3, MYL3, FYCO1, LDB3, CACNG1, RORC, NRAP,
PERM1, CA3, C10orf71, LRRC2, KBTBD12, FITM1, LDHD, H6PD, SVIL, CLCN1, PDLIM3, MAOB, MYOM2, SCN4A, MYORG, TCEA3, SMYD1, STAC3, TXLNB, MYH7, FAM47E-STBD1, COX6A2, ITIH1, ZBTB47, RPL7P3,
ADPRHL1, MYBPC1, SMPX, TMEM52, SGCG, MYPN, FHL3, PYGM, KNG1, HJV, TNNT3, PLG, CCDC69, UNC45B, ABCC6, TRDN, ADSS1, CKMT2, TNNC1, CPB2, ASB2, PPDPFL, MYL1, APOBEC2, AGXT,
PROB1, ART1, MB, GAMT, HPN, SMTNL2, RYR1, KLHL40, TRIM54, ITIH4, ALDH1L1, MYOT, SLC22A7, SMCO1, ANKRD23, FBP2, LRRC20, PEBP4, YIPF7, MYOM3, SYPL2, KLHL38, HADHB, SEMA6C, MYLK2
